Organism: Homo sapiens
Source: Harmonizome dataset GeneRIF Biological Term Annotations
Set type: biological term
Association: gene-biological term associations from literature-supported statements describing functions of genes
Measurement: association by literature curation

Genes (25):
- SRC (SRC proto-oncogene, non-receptor tyrosine kinase)
- DEFB4A (defensin beta 4A)
- OXTR (oxytocin receptor)
- SOD1 (superoxide dismutase 1)
- PVALB (parvalbumin)
- ACE2 (angiotensin converting enzyme 2)
- MDM2 (MDM2 proto-oncogene)
- PLAT (plasminogen activator, tissue type)
- SLC6A4 (solute carrier family 6 member 4)
- MDM4 (MDM4 regulator of p53)
- HCN1 (hyperpolarization activated cyclic nucleotide gated potassium channel 1)
- TRPC6 (transient receptor potential cation channel subfamily C member 6)
- ITGB2 (integrin subunit beta 2)
- ABCB1 (ATP binding cassette subfamily B member 1)
- LY96 (lymphocyte antigen 96)
- ELF4 (E74 like ETS transcription factor 4)
- BDNF (brain derived neurotrophic factor)
- ADRA1A (adrenoceptor alpha 1A)
- PTGS2 (prostaglandin-endoperoxide synthase 2)
- TP53 (tumor protein p53)
- ARAP3 (ArfGAP with RhoGAP domain, ankyrin repeat and PH domain 3)
- GHRL (ghrelin and obestatin prepropeptide)
- GAD1 (glutamate decarboxylase 1)
- IL15 (interleukin 15)
- CDH1 (cadherin 1)

Gene set: input
